Organism: Homo sapiens
Source: Harmonizome dataset GO Cellular Component Annotations
Set type: cellular component
Association: gene-cellular component associations from curated gene annotations
Measurement: association by literature curation

Genes (35):
- SREBF1 (sterol regulatory element binding transcription factor 1)
- HLA-DQB2 (major histocompatibility complex, class II, DQ beta 2)
- HLA-DQA2 (major histocompatibility complex, class II, DQ alpha 2)
- SEC31B (SEC31 homolog B, COPII component)
- HLA-DQB1 (major histocompatibility complex, class II, DQ beta 1)
- GOSR2 (golgi SNAP receptor complex member 2)
- SEC24B (SEC24 homolog B, COPII component)
- HLA-DRB5 (major histocompatibility complex, class II, DR beta 5)
- MCFD2 (multiple coagulation factor deficiency 2, ER cargo receptor complex subunit)
- HLA-DPA1 (major histocompatibility complex, class II, DP alpha 1)
- HLA-DRB3 (major histocompatibility complex, class II, DR beta 3)
- STX17 (syntaxin 17)
- HLA-DRB4 (major histocompatibility complex, class II, DR beta 4)
- SEC24C (SEC24 homolog C, COPII component)
- SEC23IP (SEC23 interacting protein)
- B2M (beta-2-microglobulin)
- SEC13 (SEC13 homolog, nuclear pore and COPII component)
- VTI1B (vesicle transport through interaction with t-SNAREs 1B)
- SAR1B (secretion associated Ras related GTPase 1B)
- SEC24A (SEC24 homolog A, COPII component)
- SCAP (SREBF chaperone)
- HLA-F (major histocompatibility complex, class I, F)
- HLA-DPB1 (major histocompatibility complex, class II, DP beta 1)
- SEC31A (SEC31 homolog A, COPII component)
- CD74 (CD74 molecule)
- HLA-G (major histocompatibility complex, class I, G)
- HLA-DRB1 (major histocompatibility complex, class II, DR beta 1)
- HLA-E (major histocompatibility complex, class I, E)
- SREBF2 (sterol regulatory element binding transcription factor 2)
- HLA-DRA (major histocompatibility complex, class II, DR alpha)
- SEC24D (SEC24 homolog D, COPII component)
- VTI1A (vesicle transport through interaction with t-SNAREs 1A)
- LMAN1 (lectin, mannose binding 1)
- USO1 (USO1 vesicle transport factor)
- SEC23A (SEC23 homolog A, COPII component)

Gene set: er to golgi transport vesicle membrane
The lipid bilayer surrounding a vesicle transporting substances from the endoplasmic reticulum to the Golgi. (Gene Ontology, GO_0012507)
Link: http://amigo.geneontology.org/amigo/term/GO:0012507
